Organism: Rattus norvegicus
Source: Rat Genome Database disease ontology annotations
Further genes annotated only to more specific terms: 336
Evidence codes: ISO sequence orthology

Genes annotated directly (11):
- Abcc9 (ATP binding cassette subfamily C member 9): ISO from ClinVar PMID:22608503
- Ahdc1 (AT hook, DNA binding motif, containing 1): ISO from ClinVar
- Dll1 (delta like canonical Notch ligand 1): ISO from ClinVar
- Dync2i1 (dynein 2 intermediate chain 1): ISO from ClinVar PMID:25741868
- Ecel1 (endothelin converting enzyme-like 1): ISO from ClinVar PMID:28492532
- Fbn1 (fibrillin 1): ISO from ClinVar PMID:25741868
- Fgd1 (FYVE, RhoGEF and PH domain containing 1): ISO from ClinVar PMID:25741868
- Haao (3-hydroxyanthranilate 3,4-dioxygenase): ISO from ClinVar PMID:25741868
- Nalcn (sodium leak channel, non-selective): ISO from ClinVar PMID:25741868
- Puf60 (poly-U binding splicing factor 60): ISO from ClinVar PMID:25741868
- Setbp1 (SET binding protein 1): ISO from ClinVar PMID:25741868

Disease: Talipes
Deformity in which the foot is misaligned with respect to the TALUS in the ANKLE JOINT. While mostly congenital, as in CLUBFOOT, acquired deformities are included. Acquired talipedes are often associated with other foot deformities such as SYNDACTYLY and POLYDACTYLY.
Identifier: DOID:9007152
Synonyms: Talipedes; Talipes Calcaneovarus; Talipes Calcaneus; Talipes Varus
Parent terms: is a Congenital Foot Deformities; is a Foot Deformities, Acquired
Child terms with annotated genes: clubfoot (142); Equinus Deformity (2); Flatfoot (178); Talipes Cavus (65)
